Organism: Dictyostelium discoideum
Source: Gene Ontology annotations
Aspect: molecular function
Evidence codes: IBA biological aspect of ancestor

Genes annotated directly (2):
- nola1 (Gar1 family protein): enables, IBA
- nola2 (H/ACA RNP complex subunit 2): enables, IBA

GO term: box H/ACA snoRNA binding
Binding to a box H/ACA small nucleolar RNA.
Identifier: GO:0034513
Parent terms: is a snoRNA binding
